SU8686
Homo sapiens, Harmonizome dataset COSMIC Cell Line Gene CNV Profiles

Homo sapiens (human) pancreatic adenocarcinoma cell line. The line was developed from a wedge biosy of a liver metastasis of a pancreatic ductal carcinoma. (BRENDA Tissue and Enzyme Source Ontology, BTO_0001904)

Set type: cell line
Association: gene-cell line associations by copy number variation of gene across cell lines
Measurement: copy number variation by microarray

High copy number (69):
- SNAR-D (small NF90 (ILF3) associated RNA D)
- NAPSB (napsin B aspartic peptidase (pseudogene))
- ZNF473 (zinc finger protein 473)
- KCNC3 (potassium voltage-gated channel subfamily C member 3)
- ZNF473CR (ZNF473 cis regulating lncRNA)
- NR1H2 (nuclear receptor subfamily 1 group H member 2)
- MYH14 (myosin heavy chain 14)
- IZUMO2 (IZUMO family member 2)
- VRK3 (VRK serine/threonine kinase 3)
- SNAR-B2 (small NF90 (ILF3) associated RNA B2)
- SNAR-A3 (small NF90 (ILF3) associated RNA A3)
- RAB4B (RAB4B, member RAS oncogene family)
- SNRPA (small nuclear ribonucleoprotein polypeptide A)
- RAB4B-EGLN2 (RAB4B-EGLN2 readthrough (NMD candidate))
- MIA-RAB4B (MIA-RAB4B readthrough (NMD candidate))
- ITPKC (inositol-trisphosphate 3-kinase C)
- ACTMAP (actin maturation protease)
- COQ8B (coenzyme Q8B)
- EGLN2 (egl-9 family hypoxia inducible factor 2)
- NUMBL (NUMB like endocytic adaptor protein)
- MIA (MIA SH3 domain containing)
- LTBP4 (latent transforming growth factor beta binding protein 4)
- SHKBP1 (SH3KBP1 binding protein 1)
- SPTBN4 (spectrin beta, non-erythrocytic 4)
- BLVRB (biliverdin reductase B)
- SIRT2 (sirtuin 2)
- RINL (Ras and Rab interactor like)
- FBXO17 (F-box protein 17)
- FBXO27 (F-box protein 27)
- NFKBIB (NFKB inhibitor beta)
- SARS2 (seryl-tRNA synthetase 2, mitochondrial)
- HNRNPL (heterogeneous nuclear ribonucleoprotein L)
- MRPS12 (mitochondrial ribosomal protein S12)
- ECH1 (enoyl-CoA hydratase 1)
- SERTAD1 (SERTA domain containing 1)
- PLD3 (phospholipase D family member 3)
- SERTAD3 (SERTA domain containing 3)
- PRX (periaxin)
- HIPK4 (homeodomain interacting protein kinase 4)
- GMFG (glia maturation factor gamma)
- PLEKHG2 (pleckstrin homology and RhoGEF domain containing G2)
- SELENOV (selenoprotein V)
- DYRK1B (dual specificity tyrosine phosphorylation regulated kinase 1B)
- PAF1 (PAF1 component of Paf1/RNA polymerase II complex)
- RPS16 (ribosomal protein S16)
- EID2 (EP300 interacting inhibitor of differentiation 2)
- MED29 (mediator complex subunit 29)
- FCGBP (Fc gamma binding protein)
- PSMC4 (proteasome 26S subunit, ATPase 4)
- LGALS13 (galectin 13)
- LEUTX (leucine twenty homeobox)
- SUPT5H (SPT5 homolog, DSIF elongation factor subunit)
- MIR4530 (microRNA 4530)
- DLL3 (delta like canonical Notch ligand 3)
- ZNF546 (zinc finger protein 546)
- EID2B (EP300 interacting inhibitor of differentiation 2B)
- SAMD4B (sterile alpha motif domain containing 4B)
- TIMM50 (translocase of inner mitochondrial membrane 50)
- ZFP36 (ZFP36 zinc finger CCCH-type)
- FBL (fibrillarin rRNA 2'-O-methyltransferase)
- LOC100129935 (galectin 14 pseudogene)
- LGALS17A (galectin 14 pseudogene)
- LGALS14 (galectin 14)
- LGALS16 (galectin 16)
- CLC (Charcot-Leyden crystal galectin)
- KIF21A (kinesin family member 21A)
- CYP2A6 (cytochrome P450 family 2 subfamily A member 6)
- REDIC1 (regulator of DNA class I crossover intermediates 1)
- ABCD2 (ATP binding cassette subfamily D member 2)

Low copy number (24):
- OR51A4 (olfactory receptor family 51 subfamily A member 4)
- ZNF737 (zinc finger protein 737)
- ZNF826P (zinc finger protein 826, pseudogene)
- SNORA30 (small nucleolar RNA, H/ACA box 30)
- FOCAD (focadhesin)
- HACD4 (3-hydroxyacyl-CoA dehydratase 4)
- IFNB1 (interferon beta 1)
- IFNW1 (interferon omega 1)
- IFNA21 (interferon alpha 21)
- IFNA4 (interferon alpha 4)
- IFNA17 (interferon alpha 17)
- IFNA16 (interferon alpha 16)
- IFNA10 (interferon alpha 10)
- IFNA7 (interferon alpha 7)
- IFNA14 (interferon alpha 14)
- IFNA22P (interferon alpha 22, pseudogene)
- IFNA5 (interferon alpha 5)
- KLHL9 (kelch like family member 9)
- IFNA6 (interferon alpha 6)
- IFNA13 (interferon alpha 13)
- IFNA2 (interferon alpha 2)
- IFNA8 (interferon alpha 8)
- IFNA1 (interferon alpha 1)
- IFNE (interferon epsilon)
